# neural tube alar columns

Organism: Mus musculus
Source: Alliance of Genome Resources curated wild-type expression
Aspect: anatomical structure

Genes expressed here (15):
- Dbx1 (developing brain homeobox 1): (TS19, RNA in situ) PMID:8798145
- Dixdc1 (DIX domain containing 1): (TS19, RNA in situ) PMID:16378754
- Gbx2 (gastrulation brain homeobox 2): (TS19, RNA in situ) PMID:8601031
- Hopx (HOP homeobox): (TS19, RNA in situ) PMID:15967424
- Irx1 (Iroquois homeobox 1): (TS19, RNA in situ) PMID:11520674
- Irx2 (Iroquois homeobox 2): (TS19, RNA in situ) PMID:11520674
- Irx3 (Iroquois related homeobox 3): (TS19, RNA in situ) PMID:11520674
- Irx5 (Iroquois homeobox 5): (TS19, RNA in situ) PMID:11520674
- Isl1 (ISL1 transcription factor, LIM/homeodomain): (TS18, immunohistochemistry) PMID:9272948
- Isl2 (insulin related protein 2 (islet 2)): (TS18, immunohistochemistry) PMID:9272948
- Mbp (myelin basic protein): (TS19, RNA in situ) PMID:9736652
- P2rx3 (purinergic receptor P2X, ligand-gated ion channel, 3): (TS19, immunohistochemistry) PMID:12351197
- Pax2 (paired box 2): (TS19, RNA in situ) PMID:1977575
- Rock2 (Rho-associated coiled-coil containing protein kinase 2): (TS19, knock-in reporter) PMID:17606625
- Spire1 (spire type actin nucleation factor 1): (TS19, RNA in situ) PMID:20723621

Identifier: EMAPA:17149
Parent terms: part of neural tube mantle layer
